Organism: Homo sapiens
Source: Harmonizome dataset PhosphoSitePlus Substrates of Kinases
Set type: kinase
Association: substrate-kinase associations from low-throughput or high-throughput phosphoproteomics data
Measurement: association by data aggregation

Genes (4):
- MSN (moesin)
- RDX (radixin)
- PLK1 (polo like kinase 1)
- EZR (ezrin)

Gene list: STK10
serine/threonine kinase 10. This gene encodes a member of the Ste20 family of serine/threonine protein kinases, and is similar to several known polo-like kinase kinases. The protein can associate with and phosphorylate polo-like kinase 1, and overexpression of a kinase-dead version of the protein interferes with normal cell cycle progression. The kinase can also negatively regulate interleukin 2 expression in T-cells via the mitogen activated protein kinase kinase 1 pathway. [provided by RefSeq, Jul 2008] (NCBI Entrez Gene Database, 6793)
Link: http://www.ncbi.nlm.nih.gov/gene/6793
